GO term: regulation of secondary cell wall biogenesis
Species: Arabidopsis thaliana
Database: Gene Ontology annotations
Description: Any process that modulates the frequency, rate or extent of secondary cell wall biogenesis.
Identifier: GO:2000652
Synonyms: regulation of cellulose and pectin-containing secondary cell wall biogenesis; regulation of plant-type secondary cell wall biogenesis
Parent terms: is a regulation of cellular component biogenesis; is a regulation of cell wall organization or biogenesis
Regulates: regulates plant-type secondary cell wall biogenesis
Child terms with annotated genes: negative regulation of secondary cell wall biogenesis (4); positive regulation of secondary cell wall biogenesis (10)
Aspect: biological process
Evidence codes: IDA direct assay; IEA electronic annotation; IGI genetic interaction; IMP mutant phenotype

Genes annotated directly (28):
- AtMYB103 (myb domain protein 103): acts upstream of or within, IMP PMID:18952777
- CRY1 (cryptochrome 1): acts upstream of or within, IDA PMID:30242037
- EXO70A1 (exocyst subunit exo70 family protein A1): involved in, IMP PMID:27801942
- IQD13 (IQ-domain 13): involved in, IMP PMID:28803875
- IQD14 (IQ-domain 14): involved in, IMP PMID:28803875
- KNAT7 (homeobox knotted-like protein): acts upstream of or within, IMP PMID:18952777
- MYB20 (myb domain protein 20): acts upstream of or within, IMP PMID:18952777; IGI with MYB42, MYB85, MYB43 PMID:31871072
- MYB42 (myb domain protein 42): acts upstream of or within, IMP PMID:18952777; IGI with MYB20, MYB85, MYB43 PMID:31871072
- MYB43 (myb domain protein 43): acts upstream of or within, IMP PMID:18952777; IGI with MYB20, MYB42, MYB85 PMID:31871072
- MYB46 (myb domain protein 46): acts upstream of or within, IMP PMID:22197883 | involved in, IEA
- MYB52 (myb domain protein 52): acts upstream of or within, IMP PMID:18952777
- MYB54 (myb domain protein 54): acts upstream of or within, IMP PMID:18952777
- MYB58 (myb domain protein 58): acts upstream of or within, IMP PMID:19122102 | involved in, IEA
- MYB63 (myb domain protein 63): acts upstream of or within, IMP PMID:19122102 | involved in, IEA
- MYB69 (myb domain protein 69): acts upstream of or within, IMP PMID:18952777
- MYB83 (myb domain protein 83): acts upstream of or within, IMP PMID:22197883 | involved in, IEA
- MYB85 (myb domain protein 85): acts upstream of or within, IMP PMID:18952777; IGI with MYB20, MYB42, MYB43 PMID:31871072
- MYC2 (Basic helix-loop-helix (bHLH) DNA-binding family protein): acts upstream of or within, IMP PMID:30242037
- MYC4 (Basic helix-loop-helix (bHLH) DNA-binding family protein): acts upstream of or within, IMP PMID:30242037
- NAC010 (NAC domain containing protein 10): acts upstream of or within, IMP PMID:18952777 | involved in, IEA
- NAC073 (NAC domain containing protein 73): acts upstream of or within, IMP PMID:18952777 | involved in, IEA
- NAC075 (NAC domain containing protein 75): acts upstream of or within, IMP PMID:33908063 | involved in, IEA
- NAC099 (NAC domain containing protein 99): involved in, IEA
- OFP4 (ovate family protein 4): acts upstream of or within, IMP PMID:21457372
- TED6 (tracheary element differentiation-related 6): involved in, IMP PMID:19383897
- TED7 (tracheary element differentiation-related 7): involved in, IMP PMID:19383897
- TIP1 (Ankyrin repeat family protein with DHHC zinc finger domain-containing protein): involved in, IMP PMID:35644016
- XIP1 (Leucine-rich repeat transmembrane protein kinase family protein): involved in, IMP PMID:21853254

Further genes annotated to more specific terms (11):
AT1G79620, NAC076, FLA12, ANAC026, VND1, NAC105, NAC007, NAC101, AT1G66810, ZFP2, FLA11
